# transmembrane receptor histidine kinase activity

Organism: Dictyostelium discoideum
Source: Gene Ontology annotations
Aspect: molecular function
Evidence codes: IDA direct assay; IMP mutant phenotype

Combining with a signal and transmitting the signal from one side of a membrane to the other to initiate a change in cell activity by catalysis of the reaction: ATP + a protein-L-histidine = ADP + a protein-L-histidine phosphate.

Genes annotated directly (1):
- dhkA (HisK family protein kinase): enables, IMP (has input dhkA) PMID:10373524; IDA PMID:15897458

Identifier: GO:0009784
Parent terms: is a protein histidine kinase activity; is a transmembrane receptor protein kinase activity
